inositol-1,3,4,6-tetrakisphosphate 5-kinase activity
Drosophila melanogaster, Gene Ontology annotations

Catalysis of the reaction: 1D-myo-inositol 1,3,4,6-tetrakisphosphate + ATP = 1D-myo-inositol 1,3,4,5,6-pentakisphosphate + ADP + H+.

Identifier: GO:0047326
Synonyms: inositol 1,3,4,6-tetrakisphosphate 5-kinase activity
Parent terms: is a inositol tetrakisphosphate kinase activity
Aspect: molecular function
Evidence codes: IDA direct assay; IEA electronic annotation

Genes annotated directly (1):
- Ipk2 (Inositol phosphate kinase 2): enables, IDA PMID:15322119; IEA
